# DU4475

Organism: Homo sapiens
Source: Harmonizome dataset CCLE Cell Line Gene Expression Profiles
Set type: cell line
Association: gene-cell line associations by differential expression of gene across cell lines
Measurement: gene expression by microarray

disease: ductal carcinoma (Cell Line Ontology, CLO_0002842)

High expression (991):
VIP, CNPY1, GRM8, GABRA1, ENTREP2, FAM3B, PROX1, LOC100506858, CYP17A1, MRGPRG-AS1, SAXO5, AK8, LOC100130815, CABP4, CYP3A7, CACNA1S, R3HDML, KCNT1, LOC285627, LOC100506286, NSMCE3, KCNJ5, OSBP2, PROX1-AS1, TBX10,
TMEM74B, LINC00523, SEC14L4, CCL25, LOC151121, CMKLR1, LOC100506388, ZC2HC1B, DKK4, OSBPL5, KANK4, LYZL6, LMO4, DYRK1B, KIR3DL1, FGL2, CALML5, DIS3L2, CNOT6, GOLT1A, LOC401068, PNMT, SUN5, LOC643201, KLHL25,
TBC1D17, SMYD2, CDKN1C, SERPINI1, TAS2R39, DAOA, ATP6V0E2, ASPSCR1, SAXO4, CCDC92, TMEM204, LRRC10B, KRT74, CELA2B, MGST2, UCK2, LOC646903, OBSCN, LINC00293, PDCD1, VDAC3, TET2, SLCO3A1, FGF9, CCDC158,
SNORC, UCN3, CACHD1, DLX4, CYP3A4, GGA1, CCDC87, LOC100652999, ADAD2, LRRC75A, CCBE1, INHBB, GARIN3, GJD4, TMPRSS6, ADAMTS18, FGF1, PRSS54, CA6, CHRM3, GLS2, TLDC2, ISM1, SCGB3A1, CNTD1,
PTPRN2, FBXO15, GRIP2, AATF, BARHL1, SOX30, RGS12, OR2B2, SOHLH1, MTNR1A, ESRRG, CRIPAK, HOMER1, FLJ37035, CST1, HAR1A, PDE2A, DYNLL2, RGS14, SPMIP6, CCDC82, ADGRB1, IFNK, EEF1AKMT1, TNR,
PNLIPRP1, CHRNB2, TREX2, MBD3L1, LINC00208, FLJ32154, WFS1, PCCA, PCBP3, HLCS, VGLL4, MYL10, MSRB2, CYP21A2, HGFAC, USP20, SMOC2, ATP6V0A4, KIR2DL1, CPNE9, DBH, TRDC, MROH2A, OXGR1, ALPI,
KIR3DL2, LRRC27, RIMKLA, SLC24A3, AHI1-DT, IL27, TAS2R50, LOC441666, LOC100147773, SP5, RAB42, CHRNA4, IL23A, SLC9C2, LOC400620, SPACA9, PTPDC1, KRTAP9-9, TRAV8-1, SPATA8, PRDM4, ASB11, GPR61, KIR2DL3, RBM33,
SEMA4C, DNAH10, LCMT2, SPACA1, MICALL2, MIP, KDM7A, ACOXL, COX20, TMPRSS12, GGTA1P, C2orf81, LOC284661, PPP1R1B, P2RY4, ZNF683, NPHP4, PSPN, PSEN2, CHRNA5, TPSD1, KRT77, ACSL6, LOC441204, GALNTL5,
ALLC, KIR2DS4, CACNA1F, TSNARE1, MGRN1, FOXP3, SKP1, ADRA2C, CRYGA, FASN, GNG13, DMRTB1, HSDL1, CALML3, ANKRD18A, ADAMTS8, TCP11, PARP12, UBL3, MSX1, PROKR2, PTPRE, RAP1GDS1, PRKACG, GPR155,
STX6, TCF7, BMAL1, HSPA12A, COLEC11, AMOT, IL17A, GOLIM4, EEPD1, OMP, CLRN1, PEPD, SLC1A5, LCE1B, LOC145845, ARAP3, BCOR, TNFRSF4, ASPRV1, LINC01549, CPLX3, CHRND, HES5, CPLX2, TDRKH,
LRIT1, C16orf78, SPATA42, LOC51145, KIAA0040, MLH3, CRYAA, CORO1B, CNIH2, CLCN4, IFT27, IL17RD, LOC100506571, SUSD6, NKD1, LINGO1, LOC100652931, HAPLN2, SPEM2, GPR21, ILDR2, HUNK, IGSF8, MUM1, SLC7A4,
HSD17B1, MAOB, ANGPT4, PARD6A, LGALS13, RGL3, SMYD1, LOC100505666, ALDH4A1, LOC100652972, ADAMTSL2, ZNF366, PYROXD2, RASGRF1, RASGEF1C, LGALS8-AS1, TRIM54, BEAN1, SIGLEC1, DKFZp451B082, L1TD1, CAMK2N2, FASLG, FREM1, CTCFL,
BOLA1, PKDREJ, MESP2, HIPK2, LRRIQ3, USP35, RAB6A, LINC00466, GRIP1, NAV2-AS4, BRD7, MLN, MFSD2A, CT62, TEX38, PLXNA2, FAM167A, LIFR-AS1, ZNF804B, UBXN10, FGF16, KLHL35, CRYBB3, KIAA1549, LOC286359,
CHADL, MTURN, TTC13, ASB10, BICDL1, KRT86, BAIAP3, CKLF, LINC02873, SCYL3, NOTUM, RUSC1, LOC285593, GRIN1, DGKQ, PLB1, SLC5A2, HMCN2, GPR55, SRY, LOC100133039, FAM169BP, FGF19, EIPR1, CRTC1,
LOC100133461, ABCD1, LOC146513, CCER1, DLX3, SARDH, FGF17, MADCAM1, TAAR2, KCNE5, TACR2, KIF21B, KIF26B, KLHL27, SFMBT1, TOGARAM2, CALHM1, AVPR1A, KCNIP3, ICOS, PNLDC1, MAEL, RHBG, CTLA4, POU5F2,
C15orf62, MLLT6, PLCH2, AP3B2, PANK4, ABHD6, TMEM207, ST14, UBQLN3, WDR24, SMYD3, CFAP100, LPL, ZDHHC14, ANKRD39, LOC100507384, APBA2, TGM4, ARHGDIG, NPM2, TRIM46, ABCB1, C1orf115, STRA6, EPO,
TRPM5, ABCA4, INHBC, SPATA12, CRYBA2, NOXO1, ACTR5, SCGB1D2, DNAH9, DUSP15, SEZ6, SPATA19, SYK, EFNA2, BRME1, GRM1, CHRNB4, ZBTB7C, CNPY4, LOC388882, SLC22A8, CSGALNACT1, IPO9, NT5C1B, ENTPD2,
ABRA, REG3G, MVB12B, PRSS55, LMF1, AP4M1, ADAMTS13, APCDD1, KITLG, PROX2, RIBC2, PNPLA7, WRAP73, LHFPL1, LOC401324, NEU4, RGS11, TAS1R2, CHRM4, LOC100506504, RPL3L, SLCO1C1, ANKRD23, ANTKMT, KBTBD2,
EYS, FUCA2, CPO, PCSK6, PPEF2, FAM178B, MYLK2, B3GAT1, PAQR4, RASGEF1B, PCDH12, PYCR2, IAH1, ENTREP1, TSPEAR, CD5, ZNF214, MYH1, TDRD5, AGRP, KCNQ1DN, CYP1A1, ZBTB20-AS1, TMC6, SYNDIG1L,
CST8, DEFB119, RAMP3, LINC00161, CCDC54, GZMA, KLF15, NHEG1, PAX4, HIVEP3, MGST3, VGF, FSCN3, TBR1, ATP1A4, LOC100507065, VWA5B2, SLC4A8, IL17C, OR1J2, HPYR1, GINS2, TRAPPC9, SIMC1, SLC6A5,
AQP1, DNAH14, UBE2T, CNMD, GJA10, LELP1, SHANK2, KRTAP17-1, EXOC6, WNT4, ZNF672, METTL9, CATSPERD, SCTR, NR2C2AP, CCDC24, ADO, SYNGAP1, TMEM107, ACTL9, CASKIN1, MATN1, FANCL, SATB2, ZDHHC23,
KIF14, STARD3, BOLL, LOC100506526, ATP1A1, SRARP, TCAP, BSN-DT, PPP1R27, C1orf74, ABLIM2, TMEM163, CARNS1, DNAAF6, LOC100505718, LOC113230, SLC25A44, GLT1D1, TSPAN5, RFX1, ANKH, MCOLN3, DISP3, PPP1R3F, XKR6,
ST20-AS1, COQ10A, ARSG, ASB13, GPR17, ADAM20, LOC100507156, KRT35, RABIF, TRAF5, LOXHD1, DLGAP1, KIR2DL4, MAPK9, IGHV3-23, GALNT8, ABCA17P, DCDC2B, ATG10, NOTCH1, GALR3, LOC284950, IDI1, ACTL10, LOC286190,
COG2, ZNF511, ENPP3, LINC00445, LINC00467, CACNG3, PLK5, OR3A2, TRAPPC12, RNF215, LOC339298, C10orf71, SPATA33, CYLC1, GAB4, AGTR2, LOC100506289, FRRS1L, HCN2, ACTL7B, TMCO2, IGHV3-73, QTGAL, SPP2, INTS10,
IGLV5-45, ZAP70, DOK7, C1QTNF7, WFDC6, ADAM19, HOXC5, ZNF865, DCLRE1A, LINC01565, CARMIL3, LTAP1, CD46, C22orf31, ATP6V0B, PNLIP, PTPRN, LTK, TRIM10, SPTBN5, CAMTA1, LOC100506175, DNALI1, GPR153, CDH15,
PRR30, BCL7C, FHL5, CBX8, SERGEF, LOC100505853, TMEM177, CA7, PCNX2, CABS1, SPRY4, C3orf70, GABRB2, IQCC, IL17RB, CIMIP4, IFT22, GDF3, DPEP1, RTL10, IL17D, LSAMP, CORO2B, CHMP7, LRRC66,
ETV2, ZNF664, RHOU, CES5A, ELOA2, ITPKA, GJC2, SORBS2, KSR2, LHX5, KLHL1, ABHD1, DNAJC27-AS1, CBLL2, TRPV3, SNTB1, PCSK1, UBE2F, ACTN3, LRRC3, GFPT2, ZFP62, PHOSPHO1, RNF122, SRMS,
EMX1, KIAA0753, TRAV13-2, TPM3, CST2, GNLY, REEP2, TLNRD1, LGI2, SCGB3A2, ACAA2, SORBS1, GPX5, CISD2, ATL1, CEP131, HEATR4, SCRIB, CCDC30, DLEC1, GNAI1, HSF5, BSND, MUCL1, SPOCK2,
GJB1, DNAH7, LOC100505784, RNF126P1, HAGH, C17orf78, CRYZ, PPP1R36, LOC143188, LOC400099, FPR2, CDC20B, RAB4A, SPTBN4, SCML1, SSTR5, VSX1, DMRT2, SERPINB11, ZSWIM5, AVP, LHFPL5, RTBDN, TH, FZD8,
DYNLT2B, DENND1A, ZNF618, IGLV3-10, C9orf57, CHAD, SNRNP35, SYP, CELA2A, ZSCAN10, PDC, FAM90A1, PP2D1, TLR4, USF1, LOC100505870, ARHGEF5, BMP8A, REXO6P, TBX1, CALHM3, GON4L, ST20, ZNF221, LOC728084,
KLKB1, OR8B8, DCAF4L1, DEFB125, TBC1D21, FGD5, NOTCH4, NENF, AGGF1, LMO1, GSX2, PBOV1, PLEKHG5, PRKCZ, CCNP, KCNH3, KLK1, UBE2Q1, MYCNOS, GNL1, CACYBP, TAFA5, ITIH1, LOC100507654, LINC01547,
LMBR1, STXBP6, MUC6, DLX1, PRKAG3, SCGB1D1, LILRB2, IGSF9B, SIT1, GLRA1, LOC255654, SIM2, TPR, SKAP1, AK7, MAML2, PSTK, TUBB1, CD6, PPP1R9A, MAGEB3, EDN3, FA2H, SLC17A2, LINC03040,
RTP1, GJD3, C1orf56, YJEFN3, PDE1B, C20orf141, CST4, LOC100131655, PMVK, TMEM80, MBD5, TSPAN32, LOC100128239, ATP1B4, STXBP1, CYP2A13, CCDC13, WNT9B, RNF25, ESRRB, FSTL4, KCND3, CABP1, UVSSA, C6,
LOC100130331, CASZ1, MAGI1, PSKH2, LOC100128374, SLC7A1, LOC388780, RIMS4, CCDC106, IGHV1-46, MYT1, DKFZP434A062, ZNF710, MAGEB18, FZD10, TMEM61, RFPL1, TRIM67, GABRD, PPY2P, ACAP3, DIO3, CISD3, BTNL2, C12orf57,
CDC42SE1, HDHD5-AS1, WDR88, BIN1, NEK2, ERICH3, ZNF596, GRAP, CALM1, RADX, AOPEP, GYPA, SYT11, FBXL16, LINC01590, KCTD13, FBP1, COMP, HSBP1, TMEM14A, FLRT3, EPHB6, TEX101, TNFRSF18, LAT,
PHYHIP, L3MBTL4, G6PC2, KRT38, CD226, FAM47A, RAB15, NUTM1, QRICH2, CIBAR1-DT, ARGLU1-DT, TDRD10, TYRO3P, TRPC5, MSRA, BRSK2, C3orf36, MAPK8IP2, IGLV3-19, IQCF4P, TRMT9B, HOXB1, BPIFC, TAOK2, SLC5A8,
DNAJC17, TESK1, NOXA1, LINC00612, TTC39A, PLPP2, NTNG2, MCMDC2, STRADA, RGS8, PWRN1, CCL17, ARG2, LOC284798, MAGI1-IT1, DRD3, TRIM50, OR11A1, CLEC5A, CAMK2A, DNAJC5G, ADAMTS16, DELE1, PAH, GNG2,
CFAP74, SLC19A4P, LOC171391, TAMM41, ATXN3L, FOXRED2, SORL1, MORN1, PTGDR, SPATA31F2P, PXMP2, SYT5, FCGR3B, SLC36A4, DCXR, CYTH2, DBH-AS1, SLC18A1, SLC30A3, ZC3H11A, CDC42BPA, TADA1, RO60, FLT4, MYH6,
TSTD1, GNPAT, CCNE2, H19, FCGBP, SV2A, RHPN1-AS1, CA5A, VN1R2, GRK6, SLC12A2, PRDX2, ISM2, ARV1, LPAL2, KCNH6, CACNG2, BEST2, TSSK6, ALDH5A1, GRK1, GJA8, STATH, ATP2C2, SLC30A2,
PDGFA, ALX4, NAV2, TRPT1, CREG1, OR10H2, DDX31, MYO3A, XIRP1, JTB, DYNC1I1, IFNB1, TEKTL1, S100G, OLFM3, LCN15

Low expression (197):
PIGF, ALPK1, BRWD3, GGCX, EEF1AKMT3, NKX6-1, RIOK3, FRG1, ZNF586, GDE1, TRIM58, TMEM41A, PEX5L-AS2, RCBTB2, LMAN2L, ABCC1, APBB1, VPS35, FTL, CTH, ATP11C, CITED2, MIGA1, LINC00290, RNF31,
WDR46, MAP2K4, LAP3, SCAMP2, ITSN1, LTB4R2, PGGT1B, ENTR1, PALS1, SEC23A, FAM167A-AS1, CEP57L1, ANXA2P3, ZNF419, RPF2, LYSMD3, CTDNEP1, FAM135A, RB1, CLIC4, MGA, GOLT1B, TMX2, GBP1P1, PSG1,
CNOT12, ARL6IP5, SLC38A7, CD164, VMA22, SPG21, ZPR1, TTC9C, ADH1A, DCAF13, MED19, DAW1, ZNF304, ZNF18, ERCC6L, BAZ1A, REXO2, PCTP, ACER3, CCDC117, BMPR1A, SHISA5, ZNF417, CLCN5, TSLIG3A,
ATG16L1, LDAF1, RDX, NAGPA, MBIP, TAF7, SYPL1, TYW2, TIGD7, TFIP11, PCBP1, RHBDD3, ZNF273, CCNQ, TSPAN1, KCNK13, EFNA4, CARM1, ARSK, CSNK2A2, ZDHHC5, SMARCAL1, SH3KBP1, ACSF2, GYS1,
SPANXA2-OT1, WDR36, TPRA1, SLC25A32, PPIL4, RABAC1, MED16, NOTCH2, NCLN, SHCBP1, RNMT, RNF13, ZNF480, NPY, FAT4, BLOC1S3, CIDEC, MTMR10, ZNF264, DNMBP, CRYBG3, TMEM256, TYW1, FERMT3, TUBE1,
ZNF217, MARCHF5, RHOG, ATL2, ZNF680, NAMPT, LCE2B, ZNF267, ADISSP, OSER1, RNF139, DCST2, BLCAP, TMED7, RCAN1, DCAF4, MMP7, NFE2L1, IL18BP, LOC100130938, IFNGR1, COPS5, ARFGEF1, QKI, RDH10,
MARK4, ZNF430, PFKM, CHMP1B, PRAF2, WDR3, CWF19L2, TPD52L2, ADA, RILPL2, MAGI3, EPCIP-AS1, NKAPD1, EVI5, PJA2, AHSA1, IFI35, EEF2K, ARFGEF2, C11orf71, CCR3, RMC1, NDUFB9, ZNF252P-AS1, ZNF138,
DPYS, GLDC, SESN2, DRD4, HIBCH, SLC35D4, FCF1, SSR3, L3HYPDH, TRIM63, TMEM65, SLC35C1, ABRAXAS1, BFAR, SLC38A2, NCEH1, NECAP2, ITGA10, CLP1, MAP3K7, TSC22D4, SNAPC1
